Organism: Schizosaccharomyces pombe
Source: Gene Ontology annotations
Aspect: cellular component
Evidence codes: IBA biological aspect of ancestor

Genes annotated directly (2):
- hit1 (HIT zinc finger domain-containing protein): part of, IBA
- bcd1 (snoRNA biogenesis protein): part of, IBA

GO term: pre-snoRNP complex
A ribonucleoprotein complex that contains a precursor small nucleolar RNA (pre-snoRNA) and associated proteins, and forms during small nucleolar ribonucleoprotein complex (snoRNP) assembly. Pre-snoRNP complexes may contain proteins not found in the corresponding mature snoRNP complexes.
Identifier: GO:0070761
Synonyms: pre-small nucleolar ribonucleoprotein complex
Parent terms: is a ribonucleoprotein complex
